Organism: Homo sapiens
Source: ChIP-Atlas target genes
Method: ChIP-seq peaks within 1 kb of the transcription start site, averaged over public experiments; at most 1,000 genes are listed

Genes ranked by mean peak score (42):
- NUP214 (nucleoporin 214)
- P2RX6 (purinergic receptor P2X 6)
- PRAME (PRAME nuclear receptor transcriptional regulator)
- GAGE2C (G antigen 2C)
- GAGE2B (G antigen 2B)
- GAGE2A (G antigen 2A)
- UBE2L3 (ubiquitin conjugating enzyme E2 L3)
- STAT6 (signal transducer and activator of transcription 6)
- CRKL (CRK like proto-oncogene, adaptor protein)
- HNRNPH1 (heterogeneous nuclear ribonucleoprotein H1)
- GAGE8 (G antigen 8)
- GAGE2E (G antigen 2E)
- GAGE2D (G antigen 2D)
- GAGE13 (G antigen 13)
- CDK12 (cyclin dependent kinase 12)
- PAXBP1 (PAX3 and PAX7 binding protein 1)
- ZNF74 (zinc finger protein 74)
- THAP7 (THAP domain containing 7)
- POLR2J3 (RNA polymerase II subunit J3)
- SDF4 (stromal cell derived factor 4)
- BAG6 (BAG cochaperone 6)
- B3GALT6 (beta-1,3-galactosyltransferase 6)
- TMEM98 (transmembrane protein 98)
- GBX1 (gastrulation brain homeobox 1)
- BRD7 (bromodomain containing 7)
- CIC (capicua transcriptional repressor)
- RBSN (rabenosyn, RAB effector)
- TBX1 (T-box transcription factor 1)
- MAPK1 (mitogen-activated protein kinase 1)
- GPATCH3 (G-patch domain containing 3)
- SPRING1 (SREBF pathway regulator in golgi 1)
- RNFT2 (ring finger protein, transmembrane 2)
- TNFSF9 (TNF superfamily member 9)
- DEDD (death effector domain containing)
- ANXA2 (annexin A2)
- SDF2L1 (stromal cell derived factor 2 like 1)
- UBE2I (ubiquitin conjugating enzyme E2 I)
- CYP19A1 (cytochrome P450 family 19 subfamily A member 1)
- STAR (steroidogenic acute regulatory protein)
- SCARB1 (scavenger receptor class B member 1)
- MC2R (melanocortin 2 receptor)
- GATA6 (GATA binding protein 6)

Factor: NR0B1 (nuclear receptor subfamily 0 group B member 1)
